monogenic disease
Homo sapiens, DISEASES (Jensen lab), knowledge channel; confidence from 1 to 5

A genetic disease that is the result of one or more abnormal alleles and may be dominant, semi-dominant, or recessive.

Identifier: DOID:0050177
Parent terms: is a genetic disease
Child terms with annotated genes: Brugada syndrome (16); erythrokeratodermia variabilis (4); cone-rod dystrophy (40); X-linked monogenic disease (94); autosomal genetic disease (964); cardiofaciocutaneous syndrome (4); ciliopathy (113); anterior segment dysgenesis (6); catecholaminergic polymorphic ventricular tachycardia (6); gene duplication disease (1); corticosteroid-binding globulin deficiency (1); Alport syndrome (7); Cornelia de Lange syndrome (7); amelogenesis imperfecta (31); chondrodysplasia punctata (6); agammaglobulinemia (17); familial nephrotic syndrome (5); Noonan syndrome (13); Bartter disease (6); Camurati-Engelmann disease (1); cataract (116)

Genes annotated directly (7):
- SAA2 (serum amyloid A2): confidence 3, AmyCo | confidence 4, AmyCo
- C9 (complement C9): confidence 4, AmyCo; UniProtKB-KW | confidence 5, MedlinePlus
- CST3 (cystatin C): confidence 4, AmyCo; UniProtKB-KW | confidence 5, MedlinePlus
- ACTB (actin beta): confidence 2, AmyCo | confidence 4, AmyCo
- KRT14 (keratin 14): confidence 2, AmyCo | confidence 5, MedlinePlus
- SAA1 (serum amyloid A1): confidence 3, AmyCo | confidence 4, AmyCo | confidence 5, MedlinePlus
- C3 (complement C3): confidence 4, AmyCo; UniProtKB-KW | confidence 5, MedlinePlus

Genes annotated directly: confidence 5, MedlinePlus (826):
A2ML1, AAAS, AADAC, AANAT, AARS1, ABAT, ABCA1, ABCA12, ABCA3, ABCB7, ABCC6, ABCC8, ABCD1, ABCG5, ABCG8, ABHD11, ACAD9, ACAT1, ACOX1, ACSF3, ACTA1, ACVR1, ACVR2B, ACVRL1, ADAMTS10,
ADNP, AFF2, AGL, AHDC1, AHI1, AIMP1, AIPL1, AKAP13, ALAS2, ALDH3A2, ALDH7A1, ALG12, ALG3, ALOX12B, ALOXE3, ALPL, ANGPT1, ANGPTL3, ANK2, ANKRD11, ANO5, ANTXR2, APC, APOB, APPL1,
APRT, APTX, AR, ARID1A, ARID1B, ARID2, ARL13B, ARSL, ARX, ASAH1, ASPA, ASPM, ASXL1, ATL1, ATM, ATN1, ATP11A, ATP1A3, ATP2C1, ATRX, AUH, AURKC, B3GALNT2, B4GAT1, B9D1,
B9D2, BCOR, BCS1L, BEST1, BEST2, BICD2, BLK, BLM, BMPR1A, BRAF, BRAT1, BRD4, BTD, BTK, BUD23, C19orf12, C2CD3, CA12, CABP4, CACNA1S, CACNA2D1, CACNA2D4, CALM1, CALM2, CALM3,
CALR, CASK, CASP14, CASQ2, CASR, CAV3, CC2D2A, CCDC8, CCN6, CD19, CD40LG, CD81, CDH1, CDK5RAP2, CDKL5, CEL, CEP104, CEP120, CEP152, CEP41, CERKL, CERS3, CETP, CFAP221, CFAP410,
CFAP53, CFAP54, CFAP57, CFC1, CFHR1, CFHR2, CFHR3, CFHR4, CFHR5, CFTR, CHD2, CHRNA1, CHRNA2, CHRNA4, CHRNB2, CHRND, CHRNG, CIB2, CITED2, CLCF1, CLCN5, CLDN3, CLDN4, CLIP2, CLN3,
CLN5, CLN6, CLN8, CLPP, CNGA3, CNGB3, COG4, COG5, COL10A1, COL11A2, COL4A1, COL8A1, COLEC10, COLEC11, COMP, COMT, CP, CPAP, CPLANE1, CPS1, CR2, CRB1, CREBBP, CRELD1, CRH,
CRK, CRLF1, CRPPA, CSF1R, CSPP1, CSTB, CTNNA1, CTNND1, CTNS, CTSD, CUL7, CYLD, CYP11B2, CYP2C9, CYP4F2, CYP4F22, CYP7B1, DAG1, DCAF17, DCT, DCTN1, DCX, DCXR, DDB2, DDX11,
DEPDC5, DGUOK, DHODH, DICER1, DMD, DNAH10, DNAJC19, DNAJC30, DNAJC5, DNMT1, DNMT3A, DOLK, DPF2, DPP9, DPY19L2, DPYS, DSG4, DSP, DSPP, DVL1, DVL3, DYNC1H1, EARS2, EDN3, EDNRB,
EFNB1, EFTUD2, EIF2B1, EIF2B2, EIF2B3, EIF2B4, EIF2B5, EIF4H, ELMOD2, ELN, EMG1, ENG, EP300, EPM2A, ESCO2, EVC, EVC2, EYS, EZH2, F10, F11, F12, F13A1, F13B, F2,
F5, F7, F9, FA2H, FAM13A, FBN1, FBN2, FBXL4, FBXO38, FGB, FGD1, FGF23, FGFR1, FGG, FH, FILIP1L, FKBP6, FKRP, FKTN, FLNA, FLNB, FMO3, FMR1, FOLR1, FOXC1,
FOXC2, FOXH1, FOXL2, FOXN1, FOXP2, FOXP3, FRAS1, FREM2, FRK, FRMD7, FTCD, FXN, FZD2, FZD6, FZD9, GAA, GABRA1, GABRB1, GABRB3, GALNT3, GARS1, GATA1, GATA4, GATM, GBE1,
GCDH, GCH1, GCK, GDF1, GDF2, GFAP, GFM1, GGCX, GHR, GJB2, GJB3, GJB4, GJB6, GJC2, GLI3, GMPPA, GNA11, GNAS, GNE, GNPTAB, GNPTG, GP6, GPC3, GPC4, GPR101,
GPR179, GRIP1, GRM6, GRN, GTF2I, GTF2IRD1, GTF2IRD2, HADHA, HADHB, HARS1, HARS2, HBA1, HBA2, HCCS, HCN1, HDAC8, HESX1, HIVEP2, HLA-DRB1, HNF1A, HNF1B, HNF4A, HOXA13, HPRT1, HPSE2,
HRAS, HS3ST6, hsa-miR-590-5p, HSD17B3, HSD17B4, HSPB1, HSPB3, HSPB8, ICOS, IFT122, IFT140, IFT43, IGHMBP2, IKZF1, IL21, IL2RG, INPP5E, INS, INSR, IRF6, ITGA6, ITGB4, ITPA, IVD, KANSL1,
KARS1, KAT6B, KATNIP, KCNA1, KCNB1, KCNJ11, KCNJ2, KCNJ5, KCNJ8, KCNK9, KCNQ2, KCNT1, KCTD1, KIAA0586, KIF1B, KIT, KL, KLF11, KNG1, KNL1, KRAS, KRT16, KRT17, KRT6A, KRT6B,
KRT6C, KRT81, KRT83, KRT86, L1CAM, LAMA2, LAMB2, LAMP2, LARGE1, LARS2, LAT2, LBR, LEFTY2, LEMD3, LEP, LGI1, LHCGR, LHX1, LIPA, LIPC, LIPH, LIPN, LMNA, LMNB1, LMX1B,
LORICRIN, LPAR6, LPL, LRBA, LRIT3, LRMDA, LRP2, LRP5, LYST, LZTR1, MAGT1, MAOA, MAP2, MAP2K1, MAP2K2, MAPT, MASP1, MAST1, MC1R, MCCC1, MCCC2, MCPH1, MECP2, MED12, MEFV,
METTL27, MFSD8, MICA, MICAL1, MID1, MIR17HG, MITF, MLPH, MLXIPL, MMP21, MOCOS, MPV17, MS4A1, MT-TS1, MTTP, MUC5B, MUTYH, MYCN, MYH3, MYH7, MYO5A, MYO5B, MYO7A, MYOF, NAGA,
NAGS, NAT10, NBEAL2, NBN, NCF1, NDP, NEUROD1, NF1, NF2, NFIX, NFKB1, NFKB2, NGF, NGLY1, NHLRC1, NIPAL4, NIPBL, NKX2-5, NLRP3, NOD2, NODAL, NOG, NOTCH2, NOTCH3, NPHS1,
NPHS2, NPRL2, NPRL3, NR0B1, NRAS, NSD1, NSDHL, NSUN5, NXN, OBSL1, OCA2, OFD1, OTULIN, OTX2, PACS1, PAFAH1B1, PANK2, PARN, PAX2, PAX3, PAX4, PCDH15, PCNT, PCSK9, PDE6C,
PDE6D, PDX1, PEPD, PEX1, PEX11B, PEX13, PEX14, PEX16, PEX19, PEX26, PEX3, PEX6, PFKM, PGAP2, PGK1, PGM3, PHF8, PHOX2B, PIGA, PIGO, PIGV, PIK3CD, PIK3R1, PIK3R5, PITX2,
PKLR, PLA2G6, PLCB1, PLCE1, PLCG2, PLEC, PLG, PLP1, PMM2, PNKD, PNKP, PNP, PNPLA1, PNPLA6, POGZ, POLG, POLR1C, POLR1D, POLR3A, POLR3B, POMGNT1, POMGNT2, POMK, POMT1, POMT2,
POR, PORCN, PPP2R5D, PPT1, PQBP1, PRICKLE1, PRKAR1A, PRKCD, PRKRA, PROC, PRPS1, PRRT2, PSMB8, PTEN, PTPN11, PYGL, PYGM, QARS1, RAB18, RAB27A, RAC3, RAD21, RAF1, RANGRF, RAPSN,
RASA2, RBM8A, REEP1, RELN, RET, RFC2, RGS9, RGS9BP, RIT1, RMRP, RNASET2, RNF216, ROR2, RPGRIP1L, RPS6KA3, RRAS, RRM2B, RS1, RSPO4, RTEL1, RUNX2, RXYLT1, RYR1, RYR2, SACS,
SALL1, SALL4, SCARB2, SCN1A, SCN2A, SCN4A, SCN8A, SCN9A, SDHA, SDHB, SDHD, SELENON, SEPTIN9, SERAC1, SERPINA6, SERPINC1, SERPING1, SERPINI1, SESN1, SETBP1, SETX, SFTPA1, SFTPA2, SFTPC, SH3BP2,
SHROOM3, SI, SIL1, SLC12A3, SLC12A5, SLC12A6, SLC16A2, SLC19A2, SLC24A1, SLC24A5, SLC25A20, SLC25A22, SLC26A2, SLC26A4, SLC29A3, SLC35A2, SLC45A2, SLC46A1, SLC52A2, SLC52A3, SLC6A3, SLC9A6, SLITRK6, SLMAP, SMAD2,
SMAD3, SMAD4, SMARCA2, SMARCA4, SMARCAD1, SMARCAL1, SMARCB1, SMARCC2, SMARCE1, SMC1A, SMC3, SMOC1, SMS, SOS1, SOS2, SOST, SOX10, SOX11, SOX2, SOX3, SOX4, SOX9, SP110, SPART, SPECC1L,
SPEF2, SPG11, SPG7, SPINK5, SPR, SPRED1, SPTLC1, SRCAP, STAC3, STAT3, STIL, STIM1, STING1, STN1, STX1A, STX3, STXBP1, SUCLA2, SUMF1, SUOX, SYNE1, SYNGAP1, TAF1, TAFAZZIN, TBC1D20,
TBC1D24, TBL2, TBX1, TBX5, TBXAS1, TCF4, TCOF1, TCTN1, TCTN2, TCTN3, TECPR2, TECRL, TEK, TERC, TERT, TFAP2A, TGFB1, TGFB2, TGFB3, TGFBR1, TGM1, TGM5, TH, THAP1, TIMP3,
TINF2, TK2, TLR3, TMEM107, TMEM127, TMEM138, TMEM216, TMEM231, TMEM237, TMEM270, TNFRSF10A, TNFRSF11B, TNFRSF13B, TNFRSF13C, TNFRSF1A, TOLLIP, TP63, TPM2, TPM3, TRAPPC11, TRAPPC2, TREM2, TRIM50, TRNT1, TRPM1,
TRPM4, TRPS1, TRPV4, TSC1, TSC2, TSHZ1, TTN, TUBA1A, TUBB2B, TUBB4B, TULP1, TWIST1, TWNK, TYMP, TYR, TYROBP, TYRP1, U7, UBA1, UBE3B, UPF3B, USB1, USH1C, USH1G, UVSSA,
VHL, VKORC1, VPS13A, VPS13B, VPS37D, WAS, WASHC5, WDR35, WDR45, WDR62, WHRN, WNT4, WNT5A, WRN, WT1, WWOX, XDH, XK, XPC, XRCC1, YWHAE, ZAP70, ZEB2, ZFYVE26, ZIC3,
ZNF341

Genes annotated directly: confidence 5, MedlinePlus | confidence 4, UniProtKB-KW (210):
ABCA4, ADAM9, ADAR, ADGRV1, AGPAT2, AGPS, ALMS1, ANKS6, AP3B1, ARL6, ARMS2, ATXN1, ATXN2, ATXN3, BAZ1B, BBS1, BBS10, BBS12, BBS2, BBS4, BBS5, BBS7, BBS9, BCL7B, BLOC1S3,
BLOC1S6, BSCL2, BSND, C2, CACNA1A, CACNA1C, CACNA1F, CACNB2, CAV1, CAVIN1, CCDC39, CCDC40, CCNO, CDH23, CDHR1, CEP164, CEP290, CEP83, CFAP298, CFAP300, CFAP74, CFB, CFH, CFI, CHEK2,
CLCNKA, CLCNKB, CLPB, CLRN1, CNNM4, COL2A1, COL4A3, COL4A4, COL4A5, CRX, CX3CR1, DAW1, DKC1, DNAAF1, DNAAF2, DNAAF3, DNAAF4, DNAAF5, DNAAF6, DNAH1, DNAH11, DNAH5, DNAH7, DNAH9, DNAI1,
DNAI2, DNAJB13, DNAL1, DRAM2, DRC1, DRC2, DRC4, DTNBP1, EBP, ELOVL4, EPCAM, EPG5, ERCC1, ERCC2, ERCC3, ERCC4, ERCC5, ERCC6, ERCC8, EXT1, EXT2, FBLN5, FGFR2, FGFR3, FOXJ1,
FTL, GAS2L2, GJA1, GLB1, GLIS2, GM2A, GNPAT, GP1BA, GP1BB, GP9, GPD1L, GUCA1A, GUCY2D, HCN4, HEXA, HEXB, HMCN1, HPS1, HPS3, HPS4, HPS5, HPS6, HTRA1, HYDIN, IFIH1,
IFT172, IFT74, INVS, IQCB1, ITPR1, KCND3, KCNE3, KCNE5, KCNJ1, KCNV2, KIF7, LIMK1, LRRC56, LSM11, MCIDAS, MKKS, MKS1, MLH1, MSH2, MSH6, NEK10, NEK8, NME5, NME8, NOP56,
NPHP1, NPHP3, NPHP4, OCRL, OPA3, PEX10, PEX12, PEX2, PEX5, PEX7, PITPNM3, PMP22, PMS2, POC1B, POLH, PROM1, PRPH2, RAB28, RAB3GAP1, RAB3GAP2, RAX2, RECQL4, RIMS1, RNASEH2A, RNASEH2B,
RNASEH2C, RPGR, RPGRIP1, RSPH1, RSPH3, RSPH4A, RSPH9, SAMHD1, SCN1B, SCN2B, SCN3B, SCN5A, SDCCAG8, SEMA4A, SLC12A1, SLC2A1, SNAI2, SPAG1, STK36, TGFBR2, TMEM67, TP53, TP73, TREX1, TRIM32,
TTC12, TTC21B, TTC8, TTLL5, UNC119, USH2A, WDR19, XPA, ZMYND10, ZNF423

Genes annotated directly: confidence 4, UniProtKB-KW (156):
ABHD12, ABHD5, ACSL4, AFG3L2, AGK, AMMECR1, AP3D1, ARL2, ATXN10, ATXN7, ATXN7-2, BBIP1, BEAN1, BFSP1, BFSP2, BLOC1S5, BRWD1, CACNA1G, CCDC28B, CCDC88C, CDKN2A, CENPF, CEP250, CEP78, CFAP418,
CHMP4B, CLXN, COL11A1, COPB1, CRYAA, CRYAB, CRYBA1, CRYBA2, CRYBA4, CRYBB1, CRYBB2, CRYBB3, CRYGB, CRYGC, CRYGD, CRYGS, CTDP1, CYP27A1, DAB1, DAGLA, DCDC2, DMPK, DNAAF11, DNAAF19, DNMBP,
EEF2, EGR2, ELOVL5, EPHA2, FAR1, FAT2, FGF10, FGF14, FOXE3, FYCO1, GALK1, GALT, GCNT2, GFER, GJA3, GJA8, GJB1, GLS, GRM1, HMX1, HSF4, HYCC1, IARS2, IFT27, IFT54,
INPP5K, KCNA4, KCNC3, KCNJ13, KCNJ6, LEMD2, LIM2, LOC102724652, LONP1, LSS, LZTFL1, MAF, MAGED2, MAPKBP1, MED27, MIP, MLH3, MME, MSMO1, MT-CYB, MVK, MYH9, NHS, NOP10, NUP188,
ODAD1, ODAD2, ODAD3, ODAD4, PANK4, PCARE, PCYT1A, PHYH, PIK3C2A, PISD, PITX3, PLD3, PMS1, PNPT1, PPP2R2B, PPP2R3C, PRKCG, PRX, PSAP, PSMC3, PUM1, RDH11, SCYL1, SIPA1L3, SIX6,
SLC16A12, SLC33A1, SLC41A1, SMG8, SNX14, SRD5A3, STUB1, TBP, TDP2, TDRD7, TGM6, THAP11, TKFC, TLCD3B, TLR4, TMEM240, TPP1, TRPC3, TRPM3, TTBK2, UMOD, UNC45B, VCAN, VIM, VPS41,
VPS4A, VSX2, WDPCP, WFS1, XPNPEP3, ZFHX3

Genes annotated directly: confidence 4, AmyCo (26):
APCS, AZGP1, DCD, APOA2, SDC2, SERPINA3, SDC3, ACTA2, LECT2, LTF, APOA1, ALB, CDSN, APOC3, B2M, LYZ, EEF1A1, HBZ, APOA4, CLU, GPC1, SDC1, LACRT, APOC2, SERPINA1,
AGRN

Genes annotated directly: confidence 4, AmyCo | confidence 5, MedlinePlus (9):
- APOE (apolipoprotein E)
- APP (amyloid beta precursor protein)
- FGA (fibrinogen alpha chain)
- GSN (gelsolin)
- HBB (hemoglobin subunit beta)
- HSPG2 (heparan sulfate proteoglycan 2)
- ITM2B (integral membrane protein 2B)
- TGFBI (transforming growth factor beta induced)
- TTR (transthyretin)

Genes annotated directly: confidence 2, AmyCo (4):
- KRT5 (keratin 5)
- KRT1 (keratin 1)
- ACTG1 (actin gamma 1)
- LGALS7 (galectin 7)

Further genes annotated to more specific terms (74):
ACP4, ACTC1, ADA, AKT1, ALX4, AMBN, AMELX, AMT, AMTN, ARHGAP6, ATP7A, B3GLCT, CHM, COL17A1, COL7A1, CYP1B1, DLAT, DLX3, DTNA, ELP1, ENAM, EYA1, FAM20A, GLA, GLDC,
GPR68, IDS, ITGB6, KIF1A, KLF14, KLK4, KLLN, LAMA3, LAMB3, LAMC2, LDB3, LTBP3, MIB1, MMP20, MYBPC1, MYBPC3, ODAPH, OTC, PAX6, PDHA1, PDHB, PDHX, PDP1, PHF21A, PIK3CA,
PRDM16, RELT, RETREG1, ROGDI, SACK1H, SDHC, SEC23B, SIX1, SIX5, SLC10A7, SLC13A5, SLC24A4, SLC6A8, SLURP1, SP6, TNNI2, TNNT2, TNNT3, TPM1, TPMT, TTPA, WDR72, WNK1, WWP1
